Gene list: p2 portion of the parabrachial pigmented nucleus
Species: Mus musculus
Database: Enrichr library Allen Brain Atlas
Set type: genes expressed above or below the brain average in a brain structure
Resource: http://www.brain-map.org/

Up-regulated or higher (301):
Tbc1d10c, Nmrk2, Fmnl3, Chrnb3, Slc10a4, Trhr, Shcbp1, Cys1, Ywhaq, Chrm5, Rnf222, Kansl1l, Rreb1, Rbm11, Zfp622, Mboat1, Aldh1a1, Cdc14a, Tpo, Mab21l1, Cgref1, C4ORF36, Dnajb4, Uap1l1, Slc18a2,
Col19a1, Ido1, Nsun4, Gask1a, F2r, Chchd5, Itgb1, Dlgap5, Drd2, Ddc, Ccdc8, Nhlrc1, Hacd1, Sufu, Ankrd34a, C1qtnf7, Spmap2l, Slc6a19, Cbln4, Klhl1, Prpf40b, C1ORF68, Il31ra, Clu, Birc3,
Sdc2, Prss50, Grp, C17ORF98, Cntnap4, Nags, Kcnd3, Zfp618, Vhl, Cpxm1, Ptger1, Chrnb1, Glra2, P2ry13, Dlk1, Scn7a, Pitx2, Aurka, Mpzl3, Kcnh8, Rnf135, Gfra1, A1bg, Obi1, Rimklb,
TNFRSF10A, Lrrc55, Tm9sf4, Col11a1, Pacc1, Sag, Capn13, Npbwr1, Os9, Efcab5, Ccdc158, Nrip2, Noxo1, Abra, Ggct, Chchd1, Abhd4, Cabyr, Rrh, Msh3, Ptger2, Fabp5, Mtx2, Isl2, SLCO1B3,
Rai14, Lix1, Ctxn2, Chrna5, Syce3, Slc6a3, Tdrd7, Pnpla2, Xrcc3, Acmsd, Twist2, Palmd, Nedd9, Slc16a9, Rchy1, Chrdl1, Capza1, Ebpl, Tmem89, Ifit1, CSHL1, Epo, Pcdhb3, Il6ra, Gucy2f,
Pom121l2, Hspa13, Ntn1, Cct3, Oprk1, Qprt, Pla2r1, Erg, Bnc2, Fdft1, Foxa1, Ccdc138, Tmem184b, Samhd1, Iqcj, Lrrc3b, Hjv, Srpk3, Qrich2, Smtnl2, Chaf1b, Sema3f, Cish, Ms4a8a, Ugt1a1,
Got1l1, Ap2m1, Fdps, Ppm1n, Glce, Dnaaf19, Mcc, Ebf3, Cebpg, Or4d5, Sncg, Adam30, Gpr22, Grip2, Tubgcp3, Anxa1, Ghsr, Dennd2c, Lrch1, Cdkn1b, Ddah1, Vit, Serpine2, Selp, Bex3,
Tmprss11a, Cmbl, Nup155, Cntn1, Mospd2, Txndc17, Lair1, Or51b6, Crebzf, Dnajc12, Nhlh1, Decr1, Fam181b, Crybg2, Zfp628, Hephl1, Lsamp, Ttc5, Cabp4, Mapk1ip1l, Ube2j1, Krt40, Cdh4, Dhx34, Tbc1d4,
Tmem209, Mindy1, Dnhd1, Irf8, Serpina10, Batf3, Fam184a, Mex3c, Nox4, Lpcat1, Sack1d, Aldh18a1, Stx17, P2rx3, Cdhr2, Nol7, Ccnj, Nupr1, Casr, Chrna1, Epcam, Adgrv1, Igsf10, Sirt4, Cdca4,
Ppp3r2, Rps27l, Colec12, Pappa, Cd180, Mospd3, Thumpd2, Ptcra, Psme1, Fam3c, Fgf21, Usp37, Ltbp1, Ap1s3, Sat2, Fah, B3galt4, Lamtor2, Timcc, Cpne1, Fgf3, Tspan6, Serpina11, C19ORF38, Apba1,
Kank4, Dntt, Erbb4, En1, C1ORF158, Lin28b, ZNF180, Akr1b1, Ctnna1, Xpc, Fam149a, Prmt2, Nlrc4, Agpat2, Zfhx3, C2ORF72, Ret, Pbx3, Dbx1, Carmil3, Ntf3, Tcta, Idi1, Plb1, Ntsr1,
Kmt5b, Pcdha2, Tmtc4, Asnsd1, Get1, Hgd, Slc26a5, Tspan8, Fam167a, Hmx3, Sntb1, Oasl2, Asb15, Clec4d, Scg2, Nr2e3, Mpv17l2, RSPH3, Pigl, Gch1, Aida, Ncapg2, Nr4a2, Dennd3, Or52h1,
Tacr3

Down-regulated or lower (300):
Tex101 Adamts13 Sspn ZNF469 KIAA1522 Spin4 Fbxo46 Adgrg7 C4ORF17 Nudt22 Asb10 Hira Dixdc1 Or52j3 Wbp11 Mstn Mepe Tcp11l2 Ccno Wnk4 Mro TMEM110-MUSTN1 Nkain3 Ggn Slc17a5
Uba1 Mllt10 Oma1 Tnnc1 Efhc1 Rab3d Dolk Ints5 Capg Gorab Adgrg6 Fyco1 Tnfaip8 Pim3 Adam2 Tecrl Zan Lrriq3 Or5ar1 Myo1f Dnai1 Rangrf Mdfic Sorbs1 Zbtb8a
Loxl2 Hus1b Duox1 Fam180a Manbal Prrt4 Foxred2 Htra1 Vamp7 Dek Slc26a9 Tnnt2 Glb1l2 Habp2 KIAA1324L Fam20a Yrdc Hp Hif1an Dynlt2b Cyth2 Dcaf1 Cidec Izumo1r CYP4A11
Hfm1 Ca7 Gen1 Kif2b Katnip Lrrc23 Tdo2 Sec16b C4ORF22 Amigo3 Mapk14 Pla2g4f Tmem60 Acp3 Eif2a Dsc1 Col20a1 Oas3 C6ORF201 Hrh4 Limk1 Tomm40 Ulk1 Taf12 Laptm5
Atp8b3 Tbxa2r Lipk Lmnb1 Atl2 Scrt2 Sntg2 Ctsz C3ORF30 Rnf5 Cables1 Golt1a C2ORF54 Smad2 Fam149b Psmd8 Jazf1 Ddit4 Sox30 Jpt2 Dhrs7 C1ORF228 Acadm Gstk1 Mc2r
Sil1 Vps45 KIAA0586 Lactb Cchcr1 Satl1 Hecw1 Ska1 Rab4b Ccdc7a Lcmt2 Odad3 Mgat4a Edn2 Twist1 Hilpda Pgm5 Kcnk6 Ermap Btbd2 Thrsp Tbx4 Fgd4 Med25 Prrg2
S100a14 Rfx6 Ctsw Gdnf Acr LOC101929469 Kdm5c Rnf20 Eef1akmt2 Vnn1 Gpr63 Cep350 Ankrd35 Spag16 C8g C11ORF49 Myo3a Taf3 Agxt2 Wfdc9 Islr2 Dusp18 C16ORF46 Ribc1 ZNF729
Sun3 Galnt4 Sack1a Hebp2 Or5i1 Armc3 Kcnmb1 Nab1 Krt79 Mrpl41 Klf8 Ccdc70 C14ORF79 Catsperg2 Ly96 Dbf4 Foxr2 Rfx2 Map3k14 C8a Arl14 Prr3 Tnni2 Aasdh Eya2
Fut2 Adam18 Abca6 Mbip Slco4c1 Vegfc Scn11a Polr2e Pon2 Smarca4 Nfam1 Dpp3 Osbpl6 Itprip Nras Slc25a47 Sntn Ccdc121 Krt16 Nudt13 C1ORF106 B3gnt2 Tsga13 Mzf1 Slco2b1
Svopl Mcm4 Fbxo16 Ncaph Trim40 Rtn4rl2 Slc12a9 Dpp7 Dcbld2 Axin2 Ppil4 Tmc7 Krt34 Dnaaf5 Padi4 Rpusd1 Tmbim4 Il18rap Cyb5r2 Rpia Ccdc146 Wdr54 Tesc Dhrs7b Ccdc91
Erp27 Pin4 Krt20 Pebp4 Slc38a9 Zwilch C3ORF20 Dedd2 Plec Sntb2 Klk8 Unc45a Unc5cl Ucma C17ORF50 Rbmx Atp4b Adgrd1 Slc15a1 Asxl3 Adora1 Or52b4 Nasp Gpr141 Awat1
Crem Supt7l Spata22 Slc10a5 Parp16 Tns4 Mettl4 Npb Clcnka Cenpt Lgr4 Cwf19l1 Lta C1ORF210 Trim29 ZNF408 Slc22a12 Mageb5 C1ORF112 Ocm Shbg Kcne5 Zfp800 Slc39a2 Slc4a1ap
